Set: Lung V2 (HLCA)-ann Level 4-CD8 T Cells
Species: Homo sapiens
Database: Enrichr library Azimuth 2023
Set type: marker genes of a cell type
Resource: https://azimuth.hubmapconsortium.org/

Genes (9):
NKG7, CCL4, CD2, CD3D, GZMA, CCL5, CXCR4, CD3E, IL32
